HP_ATRIAL_FLUTTER
Homo sapiens, MSigDB 2026.2.Hs, Human Phenotype Ontology

Atrial flutter. A type of atrial arrhythmia characterized by atrial rates of between 240 and 400 beats per minute and some degree of atrioventricular node conduction block. Typically, the ventricular rate is half the atrial rate. In the EKG; atrial flutter waves are observed as sawtooth-like atrial activity. Pathophysiologically, atrial flutter is a form of atrial reentry in which there is a premature electrical impulse creates a self-propagating circuit. [https://orcid.org/0000-0002-0736-9199]

Exact source: HP:0004749

Members (24):
ACTC1, CAPNS1, CITED2, CLIC2, CORIN, DMPK, EMD, GATA4, GATA6, KCNK3, LMNA, MT-CYB, MYH6, NKX2-5, NUP155, POPDC2, PRKAG2, SCN3B, SCN5A, SGO1, TBX20, TLL1, TNNI3K, TRIM63
